Organism: Sus scrofa
Source: Gene Ontology annotations
Aspect: biological process
Evidence codes: IBA biological aspect of ancestor; IEA electronic annotation

Genes annotated directly (4):
- CHST1 (carbohydrate sulfotransferase 1): involved in, IEA
- LOC100522551: involved in, IBA
- LOC397380 (beta-1,4-galactosyltransferase 4): involved in, IEA
- B3GNT7 (UDP-GlcNAc:betaGal beta-1,3-N-acetylglucosaminyltransferase 7): involved in, IBA; IEA

GO term: keratan sulfate proteoglycan biosynthetic process
The chemical reactions and pathways resulting in the formation of keratan sulfate proteoglycans, which consist of a core protein linked to a keratan sulfate glycosaminoglycan. The keratan sulfate chain is composed of the repeating disaccharide unit beta-(1,4)-N-acetyl-D-glucosamine-beta-(1,3)-galactose, both of which can be sulfated. Keratan sulfate chains can be covalently linked either to an asparagine residue (N-linked) of the core protein via a high mannose oligasacccharide linker or to serine/threonine residues (O-linked) of the core protein via a core 2 type-linker.
Identifier: GO:0018146
Synonyms: keratan sulfate anabolism; keratan sulfate biosynthesis; keratan sulfate formation; keratan sulfate synthesis; keratan sulphate biosynthesis; keratan sulphate biosynthetic process
Parent terms: is a proteoglycan biosynthetic process; is a keratan sulfate proteoglycan metabolic process
